Set: protein deubiquitination (GO:0016579)
Species: Caenorhabditis elegans
Database: WormEnrichr library Coexpression Predicted GO Biological Process 2018
Set type: genes predicted for the term from their co-expression with genes already linked to it

Genes (139):
- ints-2 (INTegrator complex Subunit homolog)
- puf-5 (Pumilio domain-containing protein 5)
- orc-1 (Origin recognition complex subunit 1)
- K12D12.5 (RNase H domain-containing protein)
- mut-7 (Exonuclease mut-7)
- ufd-3 (PUL domain-containing protein;Ubiquitin fusion degradation protein 3 homolog)
- F25G6.9 (Signal recognition particle 14 kDa protein)
- lex-1 (Tat-binding homolog 7)
- npp-14 (Nuclear pore complex protein 14)
- exo-3 (DNA-(apurinic or apyrimidinic site) endonuclease;exodeoxyribonuclease III)
- meg-2 (Protein meg-2)
- pgs-1 (CDP-diacylglycerol--glycerol-3-phosphate 3-phosphatidyltransferase)
- czw-1 (Centromere/kinetochore protein zw10 homolog)
- pos-1 (RNA-binding protein pos-1)
- eif-2A (Eukaryotic translation initiation factor 2A)
- edc-3 (DFDF domain-containing protein)
- C17G10.1 (uS12 prolyl 3-hydroxylase)
- cyb-2.2 (Cyclin N-terminal domain-containing protein)
- cdc-25.1 (M-phase inducer phosphatase cdc-25.1)
- nish-1 (PX domain-containing protein)
- ani-2 (Anillin-like protein 2)
- rpn-7 (26S proteasome non-ATPase regulatory subunit 6)
- drp-1 (Dynamin-1-like protein drp-1)
- usp-46 (Ubiquitin carboxyl-terminal hydrolase 46)
- gla-3 (C3H1-type domain-containing protein)
- puf-6 (Pumilio domain-containing protein 6)
- msh-6 (DNA mismatch repair protein)
- hsr-9 (Protein hsr-9)
- natc-1 (Protein MAK10 homolog)
- cas-2 (C-CAP/cofactor C-like domain-containing protein)
- samp-1 (Transmembrane protein 201 homolog)
- cyb-2.1 (G2/mitotic-specific cyclin-B)
- ima-1 (Importin subunit alpha-1)
- sun-1 (Sun domain-containing protein 1)
- ooc-3 (Chloride channel CLIC-like protein 1)
- puf-8 (PUM-HD domain-containing protein)
- xpf-1 (DNA repair endonuclease XPF)
- cec-10 (Chromo domain-containing protein)
- uba-1 (E1 ubiquitin-activating enzyme)
- rga-3 (Rho-GAP domain-containing protein)
- cpb-3 (Cytoplasmic polyadenylation element-binding protein 3)
- hira-1 (Protein HIRA;Protein HIRA-like C-terminal domain-containing protein)
- rpn-2 (26S proteasome non-ATPase regulatory subunit 1)
- vps-26 (Vacuolar protein sorting-associated protein 26)
- spn-4 (RRM domain-containing protein)
- gpd-1 (Glyceraldehyde-3-phosphate dehydrogenase 1)
- zyg-11 (Early embryogenesis protein zyg-11)
- meg-1 (Protein meg-1)
- dhhc-6 (Palmitoyltransferase)
- ntl-2.2 (NOT2/NOT3/NOT5 C-terminal domain-containing protein)
- eri-1 (3'-5' exonuclease eri-1)
- inx-14 (Innexin-14)
- isw-1 (Chromatin-remodeling complex ATPase chain isw-1)
- ima-2 (Importin subunit alpha-2)
- gpd-4 (Glyceraldehyde-3-phosphate dehydrogenase 4)
- oma-2 (CCCH-type zinc finger protein oma-2)
- crml-1 (CARMIL pleckstrin homology domain-containing protein)
- snpc-1.2 (SNAPc (Small Nuclear RNA Activating Complex) homolog)
- mex-6 (Zinc finger protein mex-6)
- wee-1.3 (Membrane-associated tyrosine- and threonine-specific cdc2-inhibitory kinase wee-1.3)
- mex-5 (Zinc finger protein mex-5)
- tdpt-1 (5'-tyrosyl-DNA phosphodiesterase)
- nmy-2 (Myosin-11)
- tbc-2 (PH domain-containing protein)
- ZK973.1 (S1 motif domain-containing protein)
- mel-26 (Protein maternal effect lethal 26;Protein roadkill)
- usip-1 (U6 snRNA-specific terminal uridylyltransferase)
- cdc-7 (non-specific serine/threonine protein kinase)
- plk-2 (Serine/threonine-protein kinase plk-2)
- sqv-7 (UDP-sugar transporter sqv-7)
- fsn-1 (F-box/SPRY domain-containing protein 1)
- plk-1 (Serine/threonine-protein kinase plk-1)
- rpt-2 (putative 26S proteasome regulatory subunit 4)
- gon-14 (HAT C-terminal dimerization domain-containing protein)
- fem-3 (Sex-determination protein fem-3)
- mett-10 (U6 small nuclear RNA (adenine-(43)-N(6))-methyltransferase)
- rad-51 (DNA repair protein RAD51 homolog)
- cdc-48.1 (Transitional endoplasmic reticulum ATPase homolog 1)
- nse-4 (Non-structural maintenance of chromosomes element 4)
- dvc-1 (DNA-dependent metalloprotease dvc-1)
- rpn-1 (26S proteasome non-ATPase regulatory subunit 2)
- dscc-1 (Sister chromatid cohesion protein DCC1)
- chin-1 (Chimerin 2)
- marc-3 (E3 ubiquitin-protein ligase marc-3)
- him-3 (HORMA domain-containing protein)
- nos-1 (Nanos-type domain-containing protein)
- rpn-5 (PCI domain-containing protein)
- cpna-3 (VWFA domain-containing protein)
- atx-3 (Ataxin-3 homolog)
- rpt-1 (26S proteasome regulatory subunit 7)
- pash-1 (DRBM domain-containing protein)
- vps-39 (CNH domain-containing protein;Vacuolar protein sorting-associated protein 39 homolog)
- ztf-8 (C2H2-type domain-containing protein)
- rpt-5 (26S protease regulatory subunit 6A)
- F44B9.8 (putative replication factor C subunit 5)
- zif-1 (Zinc finger-interacting factor 1)
- ran-3 (Regulator of chromosome condensation)
- hpr-17 (uncharacterized protein)
- swah-1 (ANK_REP_REGION domain-containing protein)
- rtel-1 (Regulator of telomere elongation helicase 1 homolog)
- mans-4 (alpha-1,2-Mannosidase)
- sqv-5 (Chondroitin sulfate synthase sqv-5;Hexosyltransferase)
- abi-1 (SH3 domain-containing protein)
- T12C9.7 (CYCLIN domain-containing protein;Cyclin-like domain-containing protein)
- aka-1 (FYVE-type domain-containing protein)
- pgm-3 (Phosphoacetylglucosamine mutase)
- daf-18 (Phosphatidylinositol 3,4,5-trisphosphate 3-phosphatase and dual-specificity protein phosphatase daf-18)
- meg-4 (J domain-containing protein)
- nasp-2 (Tetratricopeptide SHNi-TPR domain-containing protein)
- air-1 (Aurora kinase)
- zipt-7.1 (Zinc transporter zipt-7.1)
- fem-2 (Protein phosphatase fem-2)
- tbp-1 (TATA-box-binding protein)
- rpn-9 (26S proteasome non-ATPase regulatory subunit 13)
- sep-1 (Separin homolog sep-1)
- bath-42 (BTB and MATH domain-containing protein 42)
- gtf-2H2C (General transcription factor IIH subunit 2)
- pgap-1 (GPI inositol-deacylase)
- erl-1 (Erlin)
- ari-1.4 (Ariadne domain-containing protein;RBR-type E3 ubiquitin transferase)
- spr-2 (Suppressor of presenilin-2)
- ifet-1 (Translational repressor ifet-1)
- exo-1 (Exonuclease 1)
- pie-1 (Pharynx and intestine in excess protein 1)
- npp-9 (Nuclear Pore complex Protein)
- F52B5.2 (Protein kinase domain-containing protein)
- rcor-1 (REST corepressor rcor-1)
- aos-1 (SUMO-activating enzyme subunit aos-1)
- zwl-1 (Protein zwilch homolog)
- npp-22 (Nucleoporin ndc-1)
- tim-1 (Protein timeless homolog)
- mes-1 (Protein mes-1)
- pold-1 (DNA polymerase delta catalytic subunit)
- glp-1 (glp-1/Notch intracellular domain)
- gld-3 (Defective in germ line development protein 3)
- mre-11 (Double-strand break repair protein mre-11)
- C04B4.2 (EF-hand domain-containing protein)
- npp-10 (Nuclear pore complex protein Nup98)
- hop-1 (Presenilin hop-1)
